Organism: Homo sapiens
Source: miEAA, miRTarBase mature

microRNAs (148):
hsa-miR-10a-5p, hsa-miR-10b-5p, hsa-miR-1228-3p, hsa-miR-1244, hsa-miR-1273h-5p, hsa-miR-1297, hsa-miR-1302, hsa-miR-1304-3p, hsa-miR-1343-3p, hsa-miR-141-5p, hsa-miR-143-3p, hsa-miR-149-3p, hsa-miR-150-3p, hsa-miR-1827, hsa-miR-1910-3p, hsa-miR-197-3p, hsa-miR-214-5p, hsa-miR-216a-5p, hsa-miR-222-3p, hsa-miR-224-3p, hsa-miR-24-3p, hsa-miR-2467-3p, hsa-miR-26a-5p, hsa-miR-26b-5p, hsa-miR-299-5p,
hsa-miR-301a-3p, hsa-miR-30b-3p, hsa-miR-30c-1-3p, hsa-miR-30c-2-3p, hsa-miR-3121-5p, hsa-miR-3122, hsa-miR-3149, hsa-miR-3152-5p, hsa-miR-3183, hsa-miR-3190-5p, hsa-miR-3199, hsa-miR-325, hsa-miR-329-3p, hsa-miR-339-5p, hsa-miR-3612, hsa-miR-3613-3p, hsa-miR-362-3p, hsa-miR-365a-5p, hsa-miR-365b-5p, hsa-miR-3689a-3p, hsa-miR-3689b-3p, hsa-miR-3689c, hsa-miR-3692-3p, hsa-miR-371a-5p, hsa-miR-371b-5p,
hsa-miR-372-5p, hsa-miR-373-5p, hsa-miR-378g, hsa-miR-383-3p, hsa-miR-3913-5p, hsa-miR-3926, hsa-miR-3941, hsa-miR-411-5p, hsa-miR-4259, hsa-miR-4264, hsa-miR-4284, hsa-miR-4298, hsa-miR-4307, hsa-miR-4321, hsa-miR-4421, hsa-miR-4425, hsa-miR-4433a-5p, hsa-miR-4433b-5p, hsa-miR-4437, hsa-miR-4465, hsa-miR-450a-1-3p, hsa-miR-4666a-5p, hsa-miR-4670-3p, hsa-miR-4674, hsa-miR-4679,
hsa-miR-4684-5p, hsa-miR-4695-3p, hsa-miR-4703-3p, hsa-miR-4715-5p, hsa-miR-4723-3p, hsa-miR-4728-5p, hsa-miR-4770, hsa-miR-4772-3p, hsa-miR-4774-3p, hsa-miR-4786-5p, hsa-miR-4789-3p, hsa-miR-4794, hsa-miR-4797-3p, hsa-miR-510-5p, hsa-miR-512-5p, hsa-miR-522-3p, hsa-miR-545-5p, hsa-miR-548c-3p, hsa-miR-548s, hsa-miR-556-3p, hsa-miR-5690, hsa-miR-5699-3p, hsa-miR-593-3p, hsa-miR-603, hsa-miR-6069,
hsa-miR-6083, hsa-miR-6088, hsa-miR-616-5p, hsa-miR-650, hsa-miR-6504-3p, hsa-miR-6511a-5p, hsa-miR-6513-3p, hsa-miR-6513-5p, hsa-miR-6514-3p, hsa-miR-664a-5p, hsa-miR-6732-3p, hsa-miR-6736-3p, hsa-miR-6742-3p, hsa-miR-6765-3p, hsa-miR-6769b-3p, hsa-miR-6778-3p, hsa-miR-6779-5p, hsa-miR-6780a-3p, hsa-miR-6780a-5p, hsa-miR-6783-3p, hsa-miR-6785-5p, hsa-miR-6787-3p, hsa-miR-6788-5p, hsa-miR-6791-3p, hsa-miR-6799-5p,
hsa-miR-6811-3p, hsa-miR-6818-3p, hsa-miR-6829-3p, hsa-miR-6832-5p, hsa-miR-6834-3p, hsa-miR-6836-3p, hsa-miR-6847-3p, hsa-miR-6849-3p, hsa-miR-6852-5p, hsa-miR-6881-3p, hsa-miR-6883-5p, hsa-miR-6895-3p, hsa-miR-7106-5p, hsa-miR-7111-3p, hsa-miR-769-3p, hsa-miR-769-5p, hsa-miR-7846-3p, hsa-miR-7977, hsa-miR-8052, hsa-miR-8062, hsa-miR-8485, hsa-miR-887-5p, hsa-miR-939-3p

microRNA set: PHAX
